Pathway: mitochondria fusion pathway
Species: Rattus norvegicus
Database: Rat Genome Database Pathway Ontology annotations
Description: The events leading to fusion of mitochondria.
Identifier: PW:0001999
Parent terms: part of mitochondria dynamics pathway
Evidence codes: IMP mutant phenotype; ISO sequence orthology

Genes annotated directly (6):
- Mfn1 (mitofusin 1): ISO PMID:21683788; ISO PMID:24442478
- Mfn2 (mitofusin 2): ISO PMID:21683788; ISO PMID:24442478
- Opa1 (OPA1, mitochondrial dynamin like GTPase): IMP PMID:21613270; ISO PMID:21683788; ISO PMID:24442478
- Phb2 (prohibitin 2): ISO PMID:21683788
- Pld6 (phospholipase D family, member 6): ISO PMID:21683788
- Stoml2 (stomatin like 2): ISO PMID:21683788
